microRNA set: interleukin-23 binding (GO:0042019)
Species: Homo sapiens
Database: miEAA, GO Annotations indirect mature

microRNAs (22):
- hsa-miR-125a-3p
- hsa-miR-130a-3p
- hsa-miR-130b-3p
- hsa-miR-148a-3p
- hsa-miR-148b-3p
- hsa-miR-152-3p
- hsa-miR-216a-5p
- hsa-miR-301a-3p
- hsa-miR-301b-3p
- hsa-miR-3666
- hsa-miR-378a-5p
- hsa-miR-3934-5p
- hsa-miR-4295
- hsa-miR-454-3p
- hsa-miR-4777-3p
- hsa-miR-640
- hsa-miR-6736-3p
- hsa-miR-6787-3p
- hsa-miR-6790-3p
- hsa-miR-6821-3p
- hsa-miR-6854-5p
- hsa-miR-764
